Relations of Homo sapiens CEACAM19 in MSigDB transcription factor motif sets, through Pathway Commons

CEACAM19 has its expression controlled by CUX1; PBX1; SMAD3.